Organism: Homo sapiens
Source: miEAA, GO Annotations indirect mature

microRNAs (117):
hsa-miR-7-2-3p hsa-miR-9-5p hsa-miR-25-3p hsa-miR-570-5p hsa-miR-190a-3p hsa-miR-548as-3p hsa-miR-548b-5p hsa-miR-142-3p hsa-miR-495-3p hsa-miR-15a-5p hsa-miR-548ap-5p hsa-miR-548ab hsa-miR-548ak hsa-miR-30d-5p hsa-miR-30b-5p hsa-miR-106b-5p hsa-miR-935 hsa-miR-3121-3p hsa-miR-20a-5p hsa-miR-6505-5p hsa-miR-181b-3p hsa-miR-548c-5p hsa-miR-548h-3p hsa-miR-8062 hsa-miR-1185-2-3p
hsa-miR-548n hsa-miR-30e-5p hsa-miR-4709-5p hsa-miR-508-3p hsa-miR-17-5p hsa-miR-32-5p hsa-miR-548ai hsa-miR-320b hsa-miR-5094 hsa-miR-330-3p hsa-miR-643 hsa-miR-3135a hsa-miR-335-5p hsa-miR-363-3p hsa-miR-367-3p hsa-miR-519e-5p hsa-miR-365b-3p hsa-miR-548h-5p hsa-miR-219a-5p hsa-miR-548ae-5p hsa-miR-106b-3p hsa-miR-548ag hsa-miR-519d-3p hsa-miR-320d hsa-miR-548ad-5p
hsa-miR-548ar-5p hsa-miR-7-1-3p hsa-miR-4252 hsa-miR-548ba hsa-miR-548au-5p hsa-miR-4691-3p hsa-miR-365a-3p hsa-miR-548j-5p hsa-miR-15b-5p hsa-miR-3065-5p hsa-miR-6506-3p hsa-miR-519d-5p hsa-miR-646 hsa-miR-5688 hsa-miR-23b-3p hsa-miR-548as-5p hsa-miR-548ac hsa-miR-548am-5p hsa-miR-320c hsa-miR-16-5p hsa-miR-1185-1-3p hsa-miR-4445-5p hsa-miR-548w hsa-miR-6766-3p hsa-miR-4457
hsa-miR-4782-3p hsa-miR-137-3p hsa-miR-181b-2-3p hsa-miR-4420 hsa-miR-4429 hsa-miR-34c-3p hsa-miR-92a-3p hsa-miR-3161 hsa-miR-548ay-5p hsa-miR-548z hsa-miR-515-5p hsa-miR-548d-3p hsa-miR-4325 hsa-miR-20b-5p hsa-miR-548aq-5p hsa-miR-548bb-3p hsa-miR-548y hsa-miR-5011-5p hsa-miR-3120-3p hsa-miR-7856-5p hsa-miR-7703 hsa-miR-93-5p hsa-miR-5695 hsa-miR-9-3p hsa-miR-92b-3p
hsa-let-7f-2-3p hsa-miR-548o-5p hsa-miR-30a-5p hsa-miR-7977 hsa-miR-195-5p hsa-miR-559 hsa-miR-877-3p hsa-miR-1283 hsa-miR-548i hsa-miR-3618 hsa-miR-4477b hsa-miR-548bb-5p hsa-miR-30c-5p hsa-miR-548d-5p hsa-miR-320a-3p hsa-miR-548a-5p hsa-miR-1277-5p

microRNA set: protein-L-isoaspartate (D-aspartate) O-methyltransferase activity (GO:0004719)
